Phenotype: abnormal ovary topology
Species: Mus musculus
Database: Mouse Genome Informatics, Mammalian Phenotype annotations of single-gene genotypes
Description: any anomaly in the position of the ovary in relation to other structures
Identifier: MP:0020491
Parent terms: is a abnormal ovary morphology
Child terms with annotated genes: ectopic ovary (9)

Genes whose perturbation gives this phenotype (3):
- Gdnf (glial cell line derived neurotrophic factor): Gdnf<tm1Rosl>/Gdnf<tm1Rosl> PMID:8657308
- Cfap53 (cilia and flagella associated protein 53): Cfap53<em1(IMPC)Wtsi>/Cfap53<em1(IMPC)Wtsi>
- Tcf21 (transcription factor 21): Tcf21<tm1Jrt>/Tcf21<tm1Jrt> PMID:15289436

Further genes annotated to more specific terms (8):
B9d2 Bmp5 Dlg1 Foxc1 Gli3 Mks1 Ret sho
